Organism: Rattus norvegicus
Source: Gene Ontology annotations
Aspect: biological process
Evidence codes: ISO sequence orthology

Genes annotated directly (1):
- Prox1 (prospero homeobox 1): acts upstream of or within, ISO

Further genes annotated to more specific terms (10):
Ccar2, Dync1li1, Gen1, Mad1l1, Mad2l1, Map3k20, Ndc80, Tpr, Tti1, Xrcc3

GO term: positive regulation of cell cycle checkpoint
Any process that activates or increases the frequency, rate or extent of cell cycle checkpoint.
Identifier: GO:1901978
Synonyms: up regulation of cell cycle checkpoint; up-regulation of cell cycle checkpoint; upregulation of cell cycle checkpoint
Parent terms: is a regulation of cell cycle checkpoint; is a positive regulation of intracellular signal transduction
Regulates: positively regulates cell cycle checkpoint signaling
Child terms with annotated genes: positive regulation of spindle checkpoint (7); positive regulation of DNA damage checkpoint (3)
